Disease: Parkinsonian Disorders
Species: Homo sapiens
Database: DisGeNET, all sources
UMLS: C0242422
Class: Disease or Syndrome

Score 0.3 or more (31):
- MAPT (microtubule associated protein tau)
- TH (tyrosine hydroxylase)
- PINK1 (PTEN induced kinase 1)
- PARK7 (Parkinsonism associated deglycase)
- GDNF (glial cell derived neurotrophic factor)
- DRD2 (dopamine receptor D2)
- GBA1 (glucosylceramidase beta 1)
- GSR (glutathione-disulfide reductase)
- PRKN (parkin RBR E3 ubiquitin protein ligase)
- POLG (DNA polymerase gamma, catalytic subunit)
- SNCA (synuclein alpha)
- ATP13A2 (ATPase cation transporting 13A2)
- ATP1A3 (ATPase Na+/K+ transporting subunit alpha 3)
- PRKRA (protein activator of interferon induced protein kinase EIF2AK2)
- DCTN1 (dynactin subunit 1)
- SLC18A2 (solute carrier family 18 member A2)
- SLC30A10 (solute carrier family 30 member 10)
- SLC6A3 (solute carrier family 6 member 3)
- LRRK2 (leucine rich repeat kinase 2)
- HTRA2 (HtrA serine peptidase 2)
- PTRHD1 (peptidyl-tRNA hydrolase domain containing 1)
- DDC (dopa decarboxylase)
- PNOC (prepronociceptin)
- PARP1 (poly(ADP-ribose) polymerase 1)
- ALDH1A1 (aldehyde dehydrogenase 1 family member A1)
- LYST (lysosomal trafficking regulator)
- NGF (nerve growth factor)
- PDYN (prodynorphin)
- PRKCD (protein kinase C delta)
- PRL (prolactin)
- ALDH1A2 (aldehyde dehydrogenase 1 family member A2)

Score 0.1 to 0.3 (125):
- CSF2 (colony stimulating factor 2)
- COMT (catechol-O-methyltransferase)
- HMOX1 (heme oxygenase 1)
- CASP3 (caspase 3)
- HSPA9 (heat shock protein family A (Hsp70) member 9)
- SLC11A2 (solute carrier family 11 member 2)
- PTGS2 (prostaglandin-endoperoxide synthase 2)
- RET (ret proto-oncogene)
- ABAT (4-aminobutyrate aminotransferase)
- ADCYAP1 (adenylate cyclase activating polypeptide 1)
- BAD (BCL2 associated agonist of cell death)
- CASP9 (caspase 9)
- CNR1 (cannabinoid receptor 1)
- CX3CR1 (C-X3-C motif chemokine receptor 1)
- DRD3 (dopamine receptor D3)
- EGFR (epidermal growth factor receptor)
- ENO2 (enolase 2)
- ESR1 (estrogen receptor 1)
- FKBP1A (FKBP prolyl isomerase 1A)
- FMR1 (fragile X messenger ribonucleoprotein 1)
- GCH1 (GTP cyclohydrolase 1)
- GFRA1 (GDNF family receptor alpha 1)
- GFRA2 (GDNF family receptor alpha 2)
- GJA1 (gap junction protein alpha 1)
- GRN (granulin precursor)
- GRM8 (glutamate metabotropic receptor 8)
- GSK3A (glycogen synthase kinase 3 alpha)
- IL1B (interleukin 1 beta)
- KCNJ8 (potassium inwardly rectifying channel subfamily J member 8)
- KCNJ11 (potassium inwardly rectifying channel subfamily J member 11)
- LYN (LYN proto-oncogene, Src family tyrosine kinase)
- MMP3 (matrix metallopeptidase 3)
- MT-CO1 (mitochondrially encoded cytochrome c oxidase I)
- NDUFS3 (NADH:ubiquinone oxidoreductase core subunit S3)
- NFKB2 (nuclear factor kappa B subunit 2)
- NOS1 (nitric oxide synthase 1)
- PDE1B (phosphodiesterase 1B)
- RELA (RELA proto-oncogene, NF-kB subunit)
- ATXN2 (ataxin 2)
- CX3CL1 (C-X3-C motif chemokine ligand 1)
- SHH (sonic hedgehog signaling molecule)
- SLC6A4 (solute carrier family 6 member 4)
- SRC (SRC proto-oncogene, non-receptor tyrosine kinase)
- ABCC8 (ATP binding cassette subfamily C member 8)
- UCN (urocortin)
- VHL (von Hippel-Lindau tumor suppressor)
- VIP (vasoactive intestinal peptide)
- PLA2G6 (phospholipase A2 group VI)
- BECN1 (beclin 1)
- RGS9 (regulator of G protein signaling 9)
- ABCC9 (ATP binding cassette subfamily C member 9)
- FBXO7 (F-box protein 7)
- C9orf72 (C9orf72-SMCR8 complex subunit)
- SLC17A8 (solute carrier family 17 member 8)
- TARDBP (TAR DNA binding protein)
- PSEN1 (presenilin 1)
- TBP (TATA-box binding protein)
- SYNJ1 (synaptojanin 1)
- PANK2 (pantothenate kinase 2)
- RAB39B (RAB39B, member RAS oncogene family)
- SNCB (synuclein beta)
- APOE (apolipoprotein E)
- APP (amyloid beta precursor protein)
- EIF4G1 (eukaryotic translation initiation factor 4 gamma 1)
- DNAJC6 (DnaJ heat shock protein family (Hsp40) member C6)
- PRNP (prion protein (Kanno blood group))
- SLC20A2 (solute carrier family 20 member 2)
- SLC39A14 (solute carrier family 39 member 14)
- C19orf12 (chromosome 19 open reading frame 12)
- FTL (ferritin light chain)
- FUS (FUS DNA/RNA binding protein)
- HFE (homeostatic iron regulator)
- NR4A2 (nuclear receptor subfamily 4 group A member 2)
- ATXN8OS (ATXN8 opposite strand lncRNA)
- VCP (valosin containing protein)
- XPR1 (xenotropic and polytropic retrovirus receptor 1)
- ATP6AP2 (ATPase H+ transporting accessory protein 2)
- TOMM40 (translocase of outer mitochondrial membrane 40)
- AFG3L2 (AFG3 like matrix AAA peptidase subunit 2)
- WDR45 (WD repeat domain 45)
- CHMP2B (charged multivesicular body protein 2B)
- COQ2 (coenzyme Q2, polyprenyltransferase)
- TREM2 (triggering receptor expressed on myeloid cells 2)
- TRPM7 (transient receptor potential cation channel subfamily M member 7)
- VPS13C (vacuolar protein sorting 13 homolog C)
- VPS35 (VPS35 retromer complex component)
- DNAJC5 (DnaJ heat shock protein family (Hsp40) member C5)
- A2M (alpha-2-macroglobulin)
- ADH1C (alcohol dehydrogenase 1C (class I), gamma polypeptide)
- CLN3 (CLN3 lysosomal/endosomal transmembrane protein, battenin)
- CP (ceruloplasmin)
- GLUD2 (glutamate dehydrogenase 2)
- GNAO1 (G protein subunit alpha o1)
- KIF5A (kinesin family member 5A)
- LY6E (lymphocyte antigen 6 family member E)
- MECP2 (methyl-CpG binding protein 2)
- ATXN3 (ataxin 3)
- MPO (myeloperoxidase)
- MT-ND6 (mitochondrially encoded NADH dehydrogenase 6)
- NOS3 (nitric oxide synthase 3)
- PDGFB (platelet derived growth factor subunit B)
- PDGFRB (platelet derived growth factor receptor beta)
- PLAU (plasminogen activator, urokinase)
- PPP2R2B (protein phosphatase 2 regulatory subunit Bbeta)
- PRKAR1B (protein kinase cAMP-dependent type I regulatory subunit beta)
- PSEN2 (presenilin 2)
- PTS (6-pyruvoyltetrahydropterin synthase)
- SOD1 (superoxide dismutase 1)
- SORL1 (sortilin related receptor 1)
- UBTF (upstream binding transcription factor)
- SQSTM1 (sequestosome 1)
- SNCAIP (synuclein alpha interacting protein)
- AP5Z1 (adaptor related protein complex 5 subunit zeta 1)
- ABCA7 (ATP binding cassette subfamily A member 7)
- PDE10A (phosphodiesterase 10A)
- CIT (citron rho-interacting serine/threonine kinase)
- VPS13A (vacuolar protein sorting 13 homolog A)
- TBK1 (TANK binding kinase 1)
- TMEM106B (transmembrane protein 106B)
- JPH3 (junctophilin 3)
- MYORG (myogenesis regulating glycosidase)
- TBC1D24 (TBC1 domain family member 24)
- COASY (Coenzyme A synthase)
- TMEM240 (transmembrane protein 240)
- CHCHD10 (coiled-coil-helix-coiled-coil-helix domain containing 10)

Score below 0.1, mostly text-mined (217):
CYP2D6, IGFALS, NEFL, TAF1, MAOB, TPO, DNAJC13, RGS2, SPG11, EEF1A2, LAMC2, LRP2, MAOA, SNCG, UCHL1, MCF2L, SMUG1, BDNF, TOR1A, MPZ, TNF, MPHOSPH6, DNAJC12, TWNK, ACHE,
AGTR1, TSPO, CHM, CYP19A1, GFAP, HTR2C, MT-CYB, NOTCH3, OPA1, PAFAH1B1, PDC, ST8SIA1, TP53, YWHAE, PDE8B, APLN, SGCE, SACM1L, SF3B1, PANK1, TET2, MUL1, LRRK1, PPP1R1B, ACMSD,
CBLL2, ASXL1, ABL1, ADORA1, ADORA2A, AGER, ANG, ANGPT1, ANPEP, SLC25A4, APOH, ATP7B, BCHE, CACNA1A, CALB1, RUNX1T1, CDR1, CTSC, CHAT, AKR1C4, CST3, CYP1A2, CYP27A1, DBH, NQO1,
DLG4, DMRT1, DPEP1, ELK3, EMD, EPHB1, EPO, ERG, MTOR, FYN, GAD2, GAK, GIP, GLB1, GLP1R, GLUL, GRIN2B, GRM4, GSK3B, HCRT, HTT, UBE2K, HLA-A, HLA-B, FOXA2,
DNAJB2, HSPA4, DNAJB1, IL6, IL10, LEP, LGALS1, LMX1A, SMAD3, MAG, NDUFS1, NDUFS4, NF2, NFE2L2, NHS, NPC1, NRGN, PAEP, PENK, ABCB1, PHF1, PLA2G1B, PPT1, PRKCG, MAPK8,
PSG1, PSG2, PSG7, PTBP1, PTEN, MOK, REN, ATXN1, ATXN7, CCL2, CCL5, SGK1, SLC2A1, SLC6A2, SMN1, SMN2, SOD2, SPG7, SPP1, SPR, STXBP1, SYP, TAC1, TFAM, THM,
THY1, HSP90B1, TYMS, UQCRC1, WARS1, YWHAZ, NELFE, AAAS, BAP1, ELP1, DPM2, PROM1, HAP1, SOCS6, GDF15, CTR9, RALGPS1, CHAF1A, DNAJB6, DNM1L, SIGMAR1, DNAJA2, WARS2, OGA, POLG2,
HRH3, SIRT2, TBC1D9, SYNM, SIRT3, ZFPM2, SRRM2, RAB3GAP2, PNKD, CNTNAP2, DNM3, FGF20, ACAD8, RBMS3, HPGDS, REM1, PYCARD, PIK3R4, CHCHD2, GPR88, DNAJC10, PNO1, CHMP1B, GJC2, NIF3L1,
MAPKAP1, DHDDS, MAK16, CCDC62, DNAJC14, GCNA, PRRT2, SLCO6A1, PACRG, PLB1, DNAJB1P1, GSTK1, PSG8, NPS, AAA1, MIR4274, LINC01672
